ADNP2 (ADNP homeobox 2)
Homo sapiens, ChEA3 tissue library, circulatory

Content: genes co-expressed with the factor in samples of this tissue

Co-expressed genes (300):
TINCR BAP1 METTL16 TRIML2 ZC3HAV1 TUBA5P DDX52 TTC19 MAP3K9 LEAP2 PAX6 FANCD2 SCAND3 DNAJA2 MTA2 NOG SHH SUMO4 POLD3 VSIG10 RP13-93L13.2 KCNJ14 CNOT9 RIC8B MIX23
CPNE8 CAPN12 NOCT KLRK1 DCD SOCS2 ITPRIPL1 HOMER2 FEM1A RNF19B GBP1P1 LIN52 DCLRE1C ARX AMER3 RP11-503N18.5 PER2 DCP1A ARID3A SYT12 ZNF268 SCYL3 RP11-154D6.2 RGS16 TAT
ZNF688 TOMM22 ZDHHC8BP FZD5 BTN3A2 SIX3 C1orf174 CCDC163 FXN DCAF4L1 RP11-24B13.2 SENP7 AC006509.7 CNOT7 WDR43 FAM124A SLC25A48 APOOL CICP27 UNGP1 ZNF114 NKX3-1 MARCHF6 ZNF280B IQCN
PLD5 APOBEC3D AC013474.4 CRIPT GAN TGIF2 ZSCAN5A MYO3B WDR36 SYT14 PPM1N SENP5 LDLRAD1 SLITRK2 LRRC4C EEF1A1P31 ADD2 GJD2 LYPD4 CEP76 GRM3 RP5-928E24.4 SLC60A2P1 LCMT2 HMGN2P17
COX10 PDZD7 RP11-354K4.1 METTL2A CRB1 KLHDC7A ABC13-47656900H15.1 RP11-113I24.1 CIROZ CNEP1R1 ANKRD36BP1 DDX25 PAK1IP1 ARHGEF26 RIMS2 KLC3 Z97634.3 NMD3 THRB RP1-296G17.3 RIPPLY3 ZNF99 TCF24 VIL1 GPR157
CTD-2369P2.10 SASS6 NUTF2 OR9Q1 BICDL2 PAQR7 BCL11A KCNG4 WNT3 PDGFA G6PC2 PPIL6 NEK8 ARF6 PCDHB1 RP11-401N16.2 ZNF317 SMU1 AC091493.1 HTATSF1P1 RP11-629F19.1 UBTFL11 RP11-492D6.3 CGAS DPP6
ELAVL3 PATJ IFNL3P1 RRN3P3 CTC-479C5.12 GPR35 KB-1980E6.2 UBTFL9 PAQR8 KAT7 H4C15 OSBPL6 ADNP AC013470.8 MIXL1 TTC39C GGT6 ARHGAP44 RPS13P2 CACNA1E RP11-480I12.9 PLAG1 RP1-190J20.2 AC002429.5 TTLL2
ZC3HAV1L CIAO3 AP1M1 TBR1 ACVR2B RP11-209M4.1 SLC25A45 MS4A10 RP5-994D16.11 STK31 CEACAM22P EIF5AP2 ASIC2 SLC17A8 HNF4A IGHVII-20-3 KIF3B LLNLF-187D8.1 RAD52 PAN3 RP11-15G8.1 TTC22 IBA57 RP11-617J18.1 POLR2D
AC004386.4 TTL RPS3AP46 RPL23AP87 CELF5 RP11-451G4.2 GCM1 CADM1 SLC35F1 OR7E162P PCNX2 KCNT1 ADAM29 ZNF2 PIM2 FUT2BP EYA1 GMEB1 TFAP2C PITX1 INPP5F FAM110D KCNJ16 RPS6KA6 SPATA17
AC073055.2 TBXA2R CFAP157 RP11-382D8.5 ZNF462 CEACAM8 OPRK1 CNDP1 UPK3BL1 MTHFD2P1 EXO5 VRK3 SLC7A9 CTB-159G17.3 GRIN2A YY1 MEFV MACC1 OR51E2 ZNF280C RPSAP36 PNPLA1 SHISA2 GTF3C5 FFAR2
CHRAC1 LILRA5 CTSW WDR55 PAX9 PCDHA5 BCL2L14 EFCAB11 FAR2P1 PHACTR3 CA14 ANKS1B RP11-613H2.2 CCNB3P1 PHACTR1 MTR CNR2 CDHR4 CRPPA DFFB NEDD4L SLC3A1 CFAP251 IGKV2OR22-4 NMNAT1P5
RP1-138A5.2 TBX6 RND2 USP27X ZNF578 POTEI PSPN GABBR2 GEMIN6 ZNF284 CDS2 CPEB1 MARVELD3 LRTM1 IGHMBP2 TCTN2 RAPGEF4 FAM76A MOCS3 ASB8 PEAK3 COA6 SEZ6 CDKL1 MSR1
